Organism: Rattus norvegicus
Source: SMPDB, Enrichment Map gene sets
Note: members projected from human orthologs

Genes (7):
- Gnb1 (G protein subunit beta 1)
- Itpr1 (inositol 1,4,5-trisphosphate receptor, type 1)
- Prkcb (protein kinase C, beta)
- Hrh1 (histamine receptor H 1)
- Nfkb1 (nuclear factor kappa B subunit 1)
- Gnaq (G protein subunit alpha q)
- Plcb1 (phospholipase C beta 1)

Pathway: Dexchlorpheniramine H1-Antihistamine Action
Identifier: SMP0056811
